# CHEMBL3216999

Organism: Homo sapiens
Source: Probes & Drugs

Targets (4):
- NOS3 (nitric oxide synthase 3): biochemical pActivity 5.32
- OPRM1 (opioid receptor mu 1): cellular pActivity 7.37
- NOS1 (nitric oxide synthase 1): biochemical pActivity 6.36
- NOS2 (nitric oxide synthase 2): biochemical pActivity 4.26
